Compounds and their targets, Probes & Drugs
Organism: Homo sapiens
Each line gives the genes, then the name.

RORC (biochemical pActivity 4.9) -> PD227580
RORC (biochemical pActivity 4.9) -> PD229623
RORC (biochemical pActivity 4.9) -> PD232414
RORC (biochemical pActivity 4.9) -> PD232641
RORC (biochemical pActivity 4.9); ALDH1A1 (biochemical pActivity 4.6); TGR (biochemical pActivity 4.4) -> WAY-626689
RORC (biochemical pActivity 4.9); ALOX5 (cellular pActivity 5.69) -> PD181567
RORC (biochemical pActivity 4.9); AMPC (biochemical pActivity 5.1) -> WAY-277917
RORC (biochemical pActivity 4.9); CAWG_05553 (cellular pActivity 4.89) -> WAY-313042
RORC (biochemical pActivity 4.9); CYP2C19 (biochemical pActivity 4.9) -> PD232190
RORC (biochemical pActivity 4.9); FBA (biochemical pActivity 4.75) -> WAY-641910
RORC (biochemical pActivity 4.9); FFP (biochemical pActivity 4.9); GPR55 (biochemical pActivity 6.28) -> PD232944
RORC (biochemical pActivity 4.9); FTL (biochemical pActivity 4.55) -> PD229058
RORC (biochemical pActivity 4.9); GLI1 (biochemical pActivity 7.42); HSF1 (cellular pActivity 6.62) -> ML237
RORC (biochemical pActivity 4.9); KDM4E (biochemical pActivity 4.4); MAPT (biochemical pActivity 4.4) -> PD228986
RORC (biochemical pActivity 4.9); KMT2A (biochemical pActivity 4.75); MEN1 (biochemical pActivity 4.75) -> PD231697
RORC (biochemical pActivity 4.9); KMT2A (biochemical pActivity 5.0) -> PD120691
RORC (biochemical pActivity 4.9); KMT2A (biochemical pActivity 5.05); MEN1 (biochemical pActivity 5.05) -> TIBROFAN
RORC (biochemical pActivity 4.9); LMNA (biochemical pActivity 7.25); TGR (biochemical pActivity 4.5) -> WAY-223915
RORC (biochemical pActivity 4.9); MAPT (biochemical pActivity 4.85) -> PD227269
RORC (biochemical pActivity 4.9); MAPT (biochemical pActivity 5.1); SMN1 (biochemical pActivity 6.5) -> PD232738
RORC (biochemical pActivity 4.9); MAPT (biochemical pActivity 5.5); MAPK1 (biochemical pActivity 4.4) -> PD230910
RORC (biochemical pActivity 4.9); NS1 (biochemical pActivity 6.5) -> WAY-297499
RORC (biochemical pActivity 4.9); NS5B (biochemical pActivity 4.82); KMT2A (biochemical pActivity 4.55) -> PD140261
RORC (biochemical pActivity 4.9); POLB (biochemical pActivity 6.8) -> PD232700
RORC (biochemical pActivity 4.9); RAB9A (biochemical pActivity 5.35) -> PD232337
RORC (biochemical pActivity 4.9); TGR (biochemical pActivity 4.45); CAWG_05553 (cellular pActivity 6.16) -> PD231378
RORC (biochemical pActivity 4.9); TP53 (biochemical pActivity 6.6) -> PD229414
RORC (biochemical pActivity 4.9); TUBB2B (biochemical pActivity 5.1) -> MYOSEVERIN
RORC (biochemical pActivity 4.92) -> WAY-358963
RORC (biochemical pActivity 4.92); MAPT (biochemical pActivity 5.55) -> ETOCARLIDE
RORC (biochemical pActivity 4.93) -> PD230768
RORC (biochemical pActivity 4.95) -> BEFURALINE
RORC (biochemical pActivity 4.95) -> CHLORINDANOL
RORC (biochemical pActivity 4.95) -> Dafadine-A
RORC (biochemical pActivity 4.95) -> PD062048
RORC (biochemical pActivity 4.95) -> WAY-652520
RORC (biochemical pActivity 4.95) -> WAY-348433
RORC (biochemical pActivity 4.95) -> WAY-384155
RORC (biochemical pActivity 4.95) -> WAY-231490
RORC (biochemical pActivity 4.95) -> WAY-220526
